17q21.31 microdeletion syndrome
Homo sapiens, Enrichr library Rare Diseases AutoRIF Gene Lists

Set type: genes associated with a disease
Resource: https://amp.pharm.mssm.edu/geneshot/

Genes (17):
- CRH (corticotropin releasing hormone)
- APP (amyloid beta precursor protein)
- PRKN (parkin RBR E3 ubiquitin protein ligase)
- PRDM9 (PR/SET domain 9)
- TBX1 (T-box transcription factor 1)
- KANSL1 (KAT8 regulatory NSL complex subunit 1)
- BAD (BCL2 associated agonist of cell death)
- KAT8 (lysine acetyltransferase 8)
- CRKL (CRK like proto-oncogene, adaptor protein)
- NAALADL2 (N-acetylated alpha-linked acidic dipeptidase like 2)
- MAPK1 (mitogen-activated protein kinase 1)
- CRHR1 (corticotropin releasing hormone receptor 1)
- MAP7 (microtubule associated protein 7)
- STH (saitohin)
- MAPT (microtubule associated protein tau)
- LRRC37A (leucine rich repeat containing 37A)
- NF1 (neurofibromin 1)
